Organism: Homo sapiens
Source: Enrichr library Elsevier Pathway Collection
Set type: genes taking part in a curated pathway
Resource: http://www.transgene.ru/disease-pathways/

Genes (42):
MAPK7 FCER1G TRA NR4A1 MAPK8 BCL2L11 CD80 SOS1 TNFSF10 CD274 TRAC CD3G PDCD1 CASP9 PLCG1 CHCHD10 MEF2D GRB2 CD3E EP300 CD247 CBL HDAC9 LAT TRB
CABIN1 RXRA CD28 PDPK1 AKT1 MAPK14 AIRE TRBC2 FASLG NFATC1 ITPR1 BCL2L1 ZAP70 BCL2 CD3D BAD LCK

Gene list: T-Cell Central Tolerance
